Gene list: CRD motif and sFRPs influence on Wnt signaling WP4231
Species: Danio rerio
Database: FishEnrichr library WikiPathways 2018
Set type: genes taking part in a curated pathway

Genes (10):
wnt5a, ror2, pcdh8.2, fzd7a, jkamp, zgc:153713, sfrp2, rhoaa, rhoab, fzd7b
